Gene list: EXOSC7
Species: Homo sapiens
Database: Enrichr library BioPlex 2017
Set type: proteins that physically interact with the named protein or belong to its complex
Resource: http://bioplex.hms.harvard.edu/

Genes (18):
- ZCCHC8 (zinc finger CCHC-type containing 8)
- EXOSC1 (exosome component 1)
- EXOSC9 (exosome component 9)
- DIS3L (DIS3 like exosome 3'-5' exoribonuclease)
- ZFC3H1 (zinc finger C3H1-type containing)
- C1D (C1D nuclear receptor corepressor)
- EXOSC5 (exosome component 5)
- USP30 (ubiquitin specific peptidase 30)
- EXOSC6 (exosome component 6)
- MTREX (Mtr4 exosome RNA helicase)
- EXOSC8 (exosome component 8)
- EXOSC3 (exosome component 3)
- RBM7 (RNA binding motif protein 7)
- EXOSC10 (exosome component 10)
- HBS1L (HBS1 like translational GTPase)
- EXOSC2 (exosome component 2)
- EXOSC4 (exosome component 4)
- MPHOSPH6 (M-phase phosphoprotein 6)
